Gene list: CTCF_K562_hg19_6 (part 2 of 2)
Species: Homo sapiens
Database: Harmonizome dataset ENCODE Transcription Factor Binding Site Profiles
Set type: transcription factor binding site profile
Association: gene-transcription factor binding site profile associations by binding of transcription factor near transcription start site of gene in cell line
Measurement: transcription factor DNA-binding by ChIP-seq

Genes, continued:
MIR3158-2, MIR3167, MIR3185, MIR3189, MIR3190, MIR3191, MIR3196, MIR3200, MIR320B1, MIR330, MIR33B, MIR345, MIR34B, MIR34C, MIR3529, MIR3609, MIR3613, MIR3614, MIR3618, MIR3648-1, MIR3651, MIR3654, MIR3659, MIR365A, MIR3661,
MIR3663, MIR3677, MIR3678, MIR3680-1, MIR3684, MIR3687-1, MIR375, MIR3907, MIR3913-1, MIR3913-2, MIR3925, MIR3939, MIR3940, MIR3960, MIR425, MIR4253, MIR4254, MIR4273, MIR429, MIR4291, MIR4294, MIR4322, MIR4323, MIR4442, MIR4443,
MIR4472-2, MIR4479, MIR4488, MIR449A, MIR449B, MIR449C, MIR4500HG, MIR4505, MIR4513, MIR4514, MIR4515, MIR4519, MIR451A, MIR451B, MIR4524A, MIR4530, MIR4531, MIR4645, MIR4647, MIR4649, MIR4651, MIR4652, MIR4655, MIR4658, MIR4664,
MIR4666A, MIR4672, MIR4678, MIR4683, MIR4686, MIR4687, MIR4690, MIR4695, MIR4697, MIR4709, MIR4712, MIR4724, MIR4732, MIR4738, MIR4739, MIR4740, MIR4743, MIR4754, MIR4757, MIR4761, MIR4767, MIR4779, MIR4782, MIR4783, MIR4784,
MIR4787, MIR484, MIR548A2, MIR548W, MIR567, MIR589, MIR601, MIR614, MIR615, MIR630, MIR638, MIR646HG, MIR663A, MIR663B, MIR675, MIR7-2, MIR708, MIR759, MIR760, MIR769, MIR770, MIR9-1, MIR9-2HG, MIR92B, MIR93,
MIR937, MIR940, MIR942, MIRLET7D, MIRLET7I, MIS18BP1, MISO1, MITD1, MIX23, MKNK1, MKNK2, MKS1, MLF2, MLH1, MLKL, MLLT10P1, MLLT11, MLNR, MMAA, MMACHC, MMD, MMGT1, MMP10, MMP11, MMP17,
MND1, MNT, MOB1A, MOB1B, MOB3A, MOB3B, MOCOS, MON1A, MON1B, MORC1, MORC2-AS1, MORF4L1, MORF4L2, MORN3, MORN4, MORN5, MOSPD3, MOV10, MPC1, MPG, MPL, MPLKIP, MPND, MPP2, MPST,
MPV17, MRC2, MREG, MRGPRE, MRGPRG, MRGPRG-AS1, MRGPRX4, MRM1, MROH8, MRPL1, MRPL10, MRPL11, MRPL12, MRPL13, MRPL14, MRPL15, MRPL16, MRPL17, MRPL23, MRPL30, MRPL34, MRPL38, MRPL39, MRPL4, MRPL40,
MRPL41, MRPL42, MRPL46, MRPL51, MRPL54, MRPL55, MRPL58, MRPS11, MRPS12, MRPS16, MRPS18C, MRPS2, MRPS27, MRPS28, MRPS30, MRPS33, MRPS34, MRPS7, MRTO4, MS4A15, MS4A6E, MS4A8, MSH6, MSI1, MSL3,
MSRB1, MSRB2, MSRB3, MST1, MST1P2, MSTO2P, MT1DP, MT1IP, MTBP, MTDH, MTERF1, MTF1, MTF2, MTFP1, MTFR1, MTFR1L, MTHFD1L, MTHFD2, MTHFS, MTMR3, MTMR4, MTMR6, MTMR9, MTOR, MTRES1,
MTREX, MTTP, MTX1, MTX2, MUC1, MUC5B, MUCL1, MUCL3, MUL1, MUS81, MX2, MXD1, MXD3, MXI1, MYBL1, MYBPC2, MYC, MYCBP2, MYCL, MYCN, MYCNOS, MYEOV, MYH16, MYH7, MYH7B,
MYL12A, MYL6, MYL6B, MYL9, MYLIP, MYLK4, MYNN, MYO15B, MYO18A, MYO19, MYO1D, MYO1F, MYO1H, MYO3A, MYO7A, MYOF, MYOG, MYOM3, MYORG, MYOZ2, MYRF, MYSM1, MZF1, MZT2A, MZT2B,
N4BP1, N4BP2, N4BP2L2, NAA15, NAA20, NAA38, NAA50, NAA80, NAB2, NABP2, NADK, NADK2, NAE1, NAGA, NAGK, NALF1, NANOS2, NAP1L1, NAPA, NAPB, NASP, NAT10, NAT14, NBN, NBPF1,
NBPF10, NBPF7P, NBR1, NCALD, NCAM2, NCAPD2, NCBP2, NCBP3, NCCRP1, NCDN, NCEH1, NCF4, NCKAP1, NCKIPSD, NCOA2, NCOA3, NCOA4, NCOA5, NCOR1, NCOR2, NCR2, NCR3LG1, NDC1, NDE1, NDFIP2,
NDUFA10, NDUFA6, NDUFA8, NDUFAB1, NDUFAF1, NDUFAF3, NDUFAF4, NDUFAF6, NDUFB10, NDUFB11, NDUFB2, NDUFB3, NDUFB6, NDUFB7, NDUFB9, NDUFC1, NDUFV1, NDUFV2, NECAB2, NECAP2, NECTIN1, NECTIN2, NEDD4, NEDD4L, NEFH,
NEIL1, NEK1, NEK10, NEK5, NEK7, NEK8, NELFA, NEMF, NEO1, NES, NETO2, NEU1, NEURL2, NEURL3, NEUROG2, NFASC, NFAT5, NFATC2, NFATC3, NFATC4, NFE2, NFE2L2, NFIL3, NFIX, NFKB2,
NFKBIA, NFKBIE, NFKBIL1, NFS1, NFU1, NFX1, NFYA, NGDN, NGFR, NHEJ1, NHERF2, NHSL1-AS1, NHSL2, NHSL3, NIBAN2, NICOL1, NIFK, NIP7, NIPAL1, NIPAL3, NIPBL, NIPSNAP3B, NIT1, NKAIN2, NKD1,
NKD2, NKIRAS1, NKIRAS2, NKTR, NKX2-1, NLE1, NLRP8, NLRX1, NME1, NME1-NME2, NME2, NME3, NME4, NME9, NMI, NMNAT1, NMRAL1, NMT2, NMU, NMUR1, NOA1, NOAZFP, NOB1, NOC3L, NOCT,
NOD1, NOG, NOL11, NOL3, NOL4L, NOL7, NOL9, NOM1, NONO, NOP10, NOP14, NOP53, NOPCHAP1, NOTUM, NOXA1, NPAT, NPBWR1, NPC1, NPC1L1, NPDC1, NPFF, NPHP4, NPPA-AS1, NPPB, NPPC,
NPR1, NPR2, NPR3, NPRL2, NPTX1, NPTXR, NQO2, NR1H3, NR2C1, NR2F1, NR2F2, NR4A1, NR4A2, NR4A3, NR5A1, NR6A1, NRARP, NRBF2, NRBP1, NRF1, NRG2, NRGN, NRN1L, NRP1, NRROS,
NRTN, NRXN2, NSA2, NSD3, NSFL1C, NSG1, NSG2, NSL1, NSMCE4A, NSUN2, NSUN4, NT5C, NT5C1A, NT5DC1, NT5DC3, NTAN1, NTAQ1, NTHL1, NTMT1, NTRK1, NTRK2, NTS, NTSR1, NUAK2, NUBP2,
NUCB1, NUDCD2, NUDT15, NUDT17, NUDT18, NUDT19, NUDT22, NUDT3, NUDT5, NUDT7, NUDT8, NUP153, NUP160, NUP205, NUP210, NUP210P1, NUP37, NUP43, NUP50, NUP98, NUS1, NUSAP1, NWD1, NXF1, NXN,
NXPH1, NXPH3, NXT1, NYAP1, OARD1, OAS2, OAT, OC90, OCA2, OCIAD1, OCRL, ODAD1, ODAD3, ODAD4, ODAPH, ODC1, ODR4, OGFOD3, OGFR, OGG1, OIP5, OLFML3, OLIG2, OMA1, OMP,
ONECUT1, ONECUT3, OPA1, OPN5, OPTN, OR11G2, OR2A14, OR2A25, OR2C3, OR2L13, OR3A4P, OR4K2, OR4N4, OR4S1, OR51B5, OR51M1, ORAI1, ORAI2, ORAI3, ORC1, ORC2, ORC4, ORC6, OS9, OSBPL3,
OSBPL5, OSBPL6, OSBPL7, OSCP1, OSGEPL1, OSGIN1, OSM, OTOP2, OTOR, OTUD3, OTUD4, OVCA2, OXLD1, OXR1, OXT, OXTR, P2RX4, P2RY1, P2RY11, P3H1, P3H3, P3H4, P4HA1, P4HTM, PABIR1,
PABPC1, PABPC1L, PABPC4, PACC1, PACS1, PADI2, PADI6, PAFAH2, PAGE1, PAGR1, PAIP1, PAIP2, PAK1, PAK1IP1, PAK4, PAK6, PALM3, PAN2, PANK2, PAQR4, PAQR8, PARK7, PARL, PARM1, PARP1,
PARP14, PARP3, PARP6, PARPBP, PARS2, PATZ1, PAX2, PAX6, PAX6-AS1, PAX9, PAXBP1, PBLD, PCBD2, PCBP1, PCBP1-AS1, PCBP2, PCCB, PCDH1, PCDH12, PCDH8, PCDHA1, PCDHA11, PCDHA2, PCDHA3, PCDHA4,
PCDHA5, PCDHA8, PCDHA9, PCDHB10, PCDHB11, PCDHB15, PCDHB17P, PCDHB18P, PCDHB2, PCDHB3, PCDHB4, PCDHB5, PCDHB7, PCDHB9, PCDHGA1, PCDHGA10, PCDHGA11, PCDHGA2, PCDHGA3, PCDHGA4, PCDHGA5, PCDHGA6, PCDHGA7, PCDHGA8, PCDHGA9,
PCDHGB1, PCDHGB2, PCDHGB3, PCDHGB5, PCDHGB6, PCDHGB7, PCGF1, PCGF2, PCIF1, PCM1, PCMTD2, PCNA, PCNP, PCNT, PCNX1, PCOLCE2, PCOTH, PCP4, PCSK1, PCSK1N, PCSK7, PCTP, PCYT2, PDCD1, PDCD11,
PDCD6IP, PDCL3, PDE11A, PDE3B, PDE4A, PDE5A, PDE8A, PDE9A, PDGFA, PDGFRA, PDGFRL, PDIA4, PDK2, PDLIM1, PDLIM7, PDRG1, PDS5A, PDS5B, PDSS2, PDZD9, PEAK1, PEAK3, PEAR1, PEBP4, PEDS1,
PEDS1-UBE2V1, PEG10, PELI1, PELI3, PENK, PER2, PERM1, PES1, PEX1, PEX10, PEX11B, PEX12, PEX2, PEX26, PEX5, PEX7, PFDN2, PFDN4, PFKFB2, PFKFB4, PFKL, PFKP, PGAM1, PGAP2, PGAP3,
PGBD2, PGCKA1, PGD, PGLS, PGLYRP1, PGLYRP2, PGM2L1, PGPEP1, PGRMC2, PHACTR4, PHAX, PHC1, PHETA2, PHF19, PHF7, PHKA2, PHKG1, PHLDA1, PHLDA2, PHLDB1, PHLDB3, PHLPP1, PHTF2, PHYH, PHYHIP,
PHYKPL, PI4K2B, PI4KA, PICSAR, PIDD1, PIERCE1, PIEZO1, PIGC, PIGF, PIGH, PIGL, PIGO, PIGP, PIGV, PIGW, PIK3AP1, PIK3CA, PIK3CD, PIK3CD-AS1, PIK3IP1, PIK3R1, PIK3R2, PILRA, PIM1, PIM2,
PIN1, PINK1, PINX1, PIP4P2, PIP5K1C, PIP5KL1, PIR, PISD, PITPNA, PITPNC1, PITPNM1, PIWIL1, PKD2L2, PKHD1, PKN1, PKN2, PKN3, PKNOX1, PKNOX2, PKP2, PKP4, PLAA, PLAAT4, PLAC9, PLAGL1,
PLAU, PLAUR, PLBD2, PLCB2, PLCB3, PLCD3, PLCG1, PLCG2, PLCL1, PLCL2, PLEC, PLEKHA2, PLEKHA3, PLEKHA6, PLEKHA7, PLEKHA8P1, PLEKHB2, PLEKHF1, PLEKHG1, PLEKHG2, PLEKHG4, PLEKHJ1, PLEKHM2, PLEKHO2, PLIN5,
PLK1, PLK2, PLK3, PLOD2, PLOD3, PLPP3, PLPP6, PLRG1, PLSCR3, PLVAP, PLXDC1, PLXNA2, PLXNB3, PMPCB, PMS2P4, PMVK, PNISR, PNMT, PNOC, PNPLA3, PNPLA4, PNPLA7, PNRC2, POC1A, POC1B,
POC1B-GALNT4, POFUT3, POGK, POGLUT1, POGLUT2, POLA1, POLD2, POLDIP3, POLG2, POLH, POLI, POLM, POLR1B, POLR1D, POLR1F, POLR1G, POLR2B, POLR2C, POLR2D, POLR2H, POLR2I, POLR2J, POLR2J3, POLR2J4, POLR2L,
POLR3A, POLR3B, POLR3E, POLR3G, POLR3H, POMK, POMP, POMT1, PON3, POP7, POR, POU2F1, POU2F2, POU2F3, POU4F1, POU5F2, POU6F1, PPA1, PPA2, PPARD, PPARGC1B, PPDPF, PPFIA1, PPFIBP1, PPFIBP2,
PPIA, PPIB, PPIF, PPIH, PPIL1, PPIL4, PPIL6, PPL, PPM1D, PPM1F, PPM1G, PPM1H, PPM1J, PPM1K, PPME1, PPOX, PPP1CA, PPP1CB, PPP1R14A, PPP1R15A, PPP1R16B, PPP1R26, PPP1R3B, PPP1R3C, PPP1R3E,
PPP1R42, PPP1R9B, PPP2CA, PPP2CB, PPP2R2A, PPP2R5A, PPP2R5E, PPP3CA, PPP3CA-DT, PPP3R1, PPP4R2, PPP4R3B, PPP5C, PPP6C, PPP6R2, PPRC1, PPY, PRAC1, PRAC2, PRADC1, PRAME, PRCD, PRCP, PRDM1, PRDX1,
PRDX5, PRDX6, PREB, PRELID1, PREP, PRH1-PRR4, PRICKLE1, PRICKLE3, PRICKLE4, PRIM1, PRIM2, PRIMPOL, PRKAA1, PRKAB1, PRKAB2, PRKAG1, PRKAG2, PRKCA, PRKCB, PRKCD, PRKCE, PRKCG, PRKCSH, PRMT1, PRMT2IP,
PRMT3, PRMT5, PRND, PRNT, PROCA1, PROKR1, PROSER2, PROSER3, PRPF18, PRPF38A, PRPF4, PRPF40A, PRPF40B, PRPF6, PRPH, PRR12, PRR14, PRR23B, PRR29, PRR5, PRRC2C, PRRT1, PRSS21, PRSS22, PRSS27,
PRSS30P, PRSS33, PRSS35, PRSS38, PRSS41, PRSS48, PRSS50, PRTG, PRUNE1, PSAP, PSCA, PSD4, PSEN2, PSENEN, PSG1, PSG10P, PSG11, PSG2, PSG3, PSG4, PSG5, PSG6, PSG8, PSG9, PSMA1,
PSMA7, PSMB4, PSMB7, PSMC3IP, PSMC4, PSMC5, PSMC6, PSMD1, PSMD11, PSMD13, PSMD3, PSMD6, PSMD8, PSMD9, PSME3, PSMF1, PSMG2, PSMG3, PSMG4, PSORS1C2, PSRC1, PSTK, PSTPIP2, PTBP3, PTCD2,
PTDSS2, PTGDR2, PTGDS, PTGER1, PTGES2, PTGIR, PTGR1, PTGR3, PTH2, PTH2R, PTK6, PTMA, PTP4A2, PTPA, PTPN1, PTPN11, PTPN23, PTPN6, PTPN9, PTPRA, PTPRF, PTPRJ, PTPRS, PTPRT, PTPRU,
PTRHD1, PUDP, PUM2, PUS7L, PVRIG, PWP2, PXN, PXT1, PYCR3, PYGB, PYGO2, PYM1, PYROXD1, QDPR, QPCT, QPCTL, QRFP, QRICH1, QSER1, QTMAN, QTRT1, R3HCC1, R3HDM1, RAB11A, RAB11FIP2,
RAB11FIP3, RAB11FIP5, RAB12, RAB13, RAB14, RAB15, RAB18, RAB1A, RAB1B, RAB21, RAB23, RAB24, RAB26, RAB27A, RAB2B, RAB31, RAB32, RAB33B, RAB34, RAB3A, RAB3IP, RAB40C, RAB43, RAB4A, RAB5IF,
RAB6A, RAB8A, RABAC1, RABEP1, RABGEF1, RABGGTA, RABIF, RAC1, RAC3, RACK1, RAD17, RAD21L1, RAD50, RAD51D, RAD51L3-RFFL, RAD52, RAD54B, RAD54L, RADIL, RAET1E, RALA, RALB, RALBP1, RALGAPA1, RALGAPB,
RALGDS, RALGPS2, RAMP1, RAN, RANBP1, RANBP10, RANBP9, RANGAP1, RAP1GAP, RAP2C, RAPGEF3, RAPGEF6, RARS1, RASA1, RASAL1, RASAL3, RASD1, RASGEF1A, RASGEF1C, RASGRP1, RASGRP2, RASL11A, RASSF5, RASSF7, RAVER1,
RAVER2, RAX, RBBP5, RBBP6, RBCK1, RBFA, RBIS, RBM10, RBM12, RBM15, RBM15B, RBM17, RBM19, RBM22, RBM3, RBM33, RBM34, RBM38, RBM39, RBM4, RBM45, RBM46, RBM48, RBM4B, RBM7,
RBM8A, RBP7, RBPJL, RCAN2, RCOR1, RCOR2, RCOR3, RCVRN, RD3, RDH13, RDH5, REDIC1, REEP4, REEP5, REL, RELL2, RELN, RELT, REPS1, RERE, RERG, RESF1, RET, RETREG2, RETREG3,
REV1, REX1BD, REXO1, REXO2, RFESD, RFFL, RFK, RGL2, RGMA, RGMB, RGPD5, RGPD8, RGS10, RGS2, RGS3, RGS9, RHBDF1, RHBDL1, RHBDL3, RHCG, RHEBL1, RHOBTB3, RHOC, RHOD, RHOF,
RHOG, RHOQ, RHOT1, RHOT2, RHOV, RHPN2, RIC8B, RICTOR, RIF1, RIGI, RILP, RILPL1, RIMS1, RIMS3, RIN1, RINL, RINT1, RIOK1, RIOX2, RIPOR3, RIT1, RLF, RMC1, RMDN1, RMRP,
RNASE1, RNASE7, RNASEH2A, RND2, RND3, RNF122, RNF123, RNF126, RNF139, RNF141, RNF144A, RNF146, RNF207, RNF214, RNF215, RNF216, RNF216P1, RNF217-AS1, RNF224, RNF24, RNF39, RNF43, RNF44, RNF7, RNLS,
RNMT, RNPEP, RNPS1, RNU11, RNU12, RNU4ATAC, RNU5D-1, RNU5E-1, ROBO2, ROBO3, ROM1, ROMO1, ROPN1L, ROR2, RORC, RP9, RPAP2, RPAP3, RPGR, RPIA, RPL10, RPL10A, RPL10L, RPL11, RPL13A,
RPL13AP5, RPL15, RPL18, RPL18A, RPL23A, RPL26, RPL26L1, RPL27, RPL32, RPL32P3, RPL35, RPL36, RPL36A, RPL36A-HNRNPH2, RPL38, RPL39, RPL39L, RPL3L, RPL41, RPL5, RPL7A, RPL7L1, RPLP0, RPN2, RPP14,
RPP25, RPP25L, RPP40, RPRD1A, RPRM, RPRML, RPS14, RPS15, RPS19, RPS19BP1, RPS20, RPS26, RPS27L, RPS29, RPS3A, RPS4X, RPS5, RPS6KA1, RPSA, RPUSD2, RRAD, RRAGA, RRAGB, RRBP1, RREB1,
RRH, RRM2, RRP1, RRP12, RRP8, RRP9, RRS1, RSAD1, RSBN1L, RSF1, RSKR, RSL24D1, RSPH14, RSPH6A, RSRP1, RTCB, RTKN, RTL10, RTL8A, RTL9, RTN3, RTN4, RTN4R, RTN4RL1, RTN4RL2,
RTP3, RUBCN, RUFY2, RUFY4, RUSC1-AS1, RUSC2, RUVBL2, RWDD3, RXFP3, RYR3, S100A1, S100A14, S1PR1, S1PR2, SAA3P, SAAL1, SACK1D, SACK1H, SAE1, SAGE1, SAMD1, SAMD10, SAMD11, SAMD15, SAMD4A,
SAMD4B, SAMD5, SAMD8, SAMM50, SAPCD2, SAR1B, SARAF, SARM1, SARS2, SART3, SAT1, SATB2, SATL1, SAXO4, SAXO5, SAYSD1, SBDS, SBDSP1, SBF1, SBK2, SCAF11, SCAF4, SCAF8, SCAI, SCAND1,
SCAP, SCARA5, SCARF2, SCARNA11, SCARNA16, SCARNA2, SCARNA20, SCGB1C1, SCGB2A1, SCGB2A2, SCML2, SCN2A, SCN3A, SCN3B, SCN5A, SCN8A, SCN9A, SCNN1A, SCNN1G, SCO1, SCO2, SCRIB, SCRN2, SCRN3, SDC1,
SDC2, SDF2, SDF2L1, SDF4, SDHA, SDHAF3, SDHAF4, SDHAP3, SDHC, SDK1, SEBOX, SEC13, SEC14L1, SEC22C, SEC24B, SEC24B-AS1, SEC31A, SEC31B, SEC61A2, SEC62, SECISBP2, SECISBP2L, SEH1L, SEL1L3, SELENOM,
SELENON, SELENOS, SELENOV, SELL, SEMA3G, SEMA4B, SEMA4C, SEMA5A, SEMA5B, SEMA6A, SEMA6B, SENP3, SENP3-EIF4A1, SEPHS2, SEPT5-GP1BB, SEPTIN1, SEPTIN2, SEPTIN4, SEPTIN6, SEPTIN7, SEPTIN7P9, SEPTIN9, SERBP1, SERF2, SERHL2,
SERINC3, SERPINB1, SERPINB9, SERPIND1, SERPINE1, SERTAD1, SERTAD2, SERTAD3, SESN1, SETD1A, SETD2, SETD6, SETDB2, SEZ6L2, SF3A2, SF3A3, SF3B2, SFN, SFR1, SFRP4, SFT2D3, SFTPA1, SFTPA2, SFXN2, SGCE,
SGCZ, SGF29, SGMS1, SGO2, SGPL1, SGSM2, SGTA, SH2B1, SH2B3, SH2D3A, SH2D4B, SH2D5, SH2D6, SH3BGR, SH3BGRL3, SH3BP5L, SH3GL1, SH3GL3, SH3GLB1, SH3GLB2, SH3PXD2B, SH3RF3, SHB, SHBG, SHISA7,
SHOC2, SHOX2, SHROOM1, SIAH2, SIDT2, SIGLECL1, SIK2, SIK3, SIKE1, SINHCAF, SIPA1, SIPA1L3, SIRT3, SIRT4, SIRT5, SIVA1, SIX5, SKIC3, SKIL, SLAIN2, SLC10A4, SLC11A2, SLC12A2, SLC12A5, SLC12A9,
SLC13A4, SLC13A5, SLC14A1, SLC14A2, SLC15A4, SLC16A1, SLC16A14, SLC16A6, SLC16A9, SLC17A5, SLC18A1, SLC18B1, SLC19A2, SLC1A4, SLC20A1, SLC22A11, SLC22A23, SLC22A4, SLC22A8, SLC23A3, SLC25A1, SLC25A10, SLC25A17, SLC25A18, SLC25A19,
SLC25A22, SLC25A23, SLC25A29, SLC25A32, SLC25A37, SLC25A38, SLC25A42, SLC25A44, SLC25A45, SLC25A48, SLC25A5, SLC25A5-AS1, SLC25A51, SLC26A10P, SLC26A2, SLC26A5, SLC26A6, SLC27A2, SLC27A4, SLC27A5, SLC27A6, SLC28A2, SLC29A1, SLC29A3, SLC2A10,
SLC2A11, SLC2A13, SLC2A4, SLC2A8, SLC30A1, SLC30A10, SLC30A4, SLC30A5, SLC30A9, SLC31A2, SLC32A1, SLC33A2, SLC35A1, SLC35B1, SLC35B2, SLC35B4, SLC35C1, SLC35E4, SLC35F1, SLC35F2, SLC36A1, SLC37A3, SLC37A4, SLC38A10, SLC38A2,
SLC38A5, SLC39A1, SLC39A13, SLC39A14, SLC39A8, SLC43A1, SLC43A2, SLC48A1, SLC4A1, SLC4A2, SLC4A3, SLC4A8, SLC4A9, SLC52A3, SLC5A10, SLC5A5, SLC60A2, SLC61A1, SLC67A1, SLC6A17, SLC6A4, SLC6A6, SLC6A8, SLC6A9, SLC7A6,
SLC7A7, SLC9A1, SLC9A4, SLC9A5, SLC9A7, SLC9A8, SLC9C1, SLC9D1, SLCO3A1, SLCO4C1, SLFN5, SLFNL1, SLIRP, SLIRP-OT1, SLIT3, SLITRK5, SMAD2, SMAD4, SMAD6, SMAGP, SMARCC2, SMARCD1, SMCO4, SMCP, SMG5,
SMG7, SMG7-AS1, SMIM11, SMIM12, SMIM13, SMIM29, SMIM3, SMIM45, SMIM5, SMIM7, SMIM8, SMNDC1, SMOC1, SMPD2, SMPD4, SMPDL3A, SMR3B, SMS, SMTN, SMTNL2, SMUG1, SMURF1, SMYD3, SMYD5, SNAI1,
SNAI2, SNAI3, SNAP29, SNAPC2, SNAPC4, SNAPC5, SNAPIN, SNAR-D, SNAR-F, SNAR-G1, SNAR-G2, SNAR-H, SNAR-I, SNHG11, SNHG12, SNHG20, SNHG4, SNHG7, SNORA13, SNORA14A, SNORA16A, SNORA17A, SNORA17B, SNORA24, SNORA33,
SNORA44, SNORA6, SNORA61, SNORA70, SNORA71D, SNORA71E, SNORA7A, SNORA80B, SNORA84, SNORD100, SNORD101, SNORD111B, SNORD115-47, SNORD115-48, SNORD116-3, SNORD116-9, SNORD124, SNORD139, SNORD1C, SNORD24, SNORD32A, SNORD33, SNORD34, SNORD35A, SNORD36A,
SNORD36C, SNORD42B, SNORD54, SNORD60, SNORD83A, SNORD83B, SNORD95, SNRK, SNRNP27, SNRPC, SNRPD1, SNRPD2, SNRPE, SNRPG, SNUPN, SNW1, SNX10, SNX11, SNX13, SNX15, SNX16, SNX17, SNX18, SNX19, SNX2,
SNX29P1, SNX33, SNX9, SOAT1, SOCS1, SOCS2, SOCS3, SOCS5, SOD2, SOD3, SOFU1, SOHLH2, SORCS2, SORD, SORL1, SORT1, SOST, SOX10, SOX12, SOX18, SP1, SP9, SPACDR, SPAG1, SPAG17,
SPAG4, SPAG8, SPART-AS1, SPAST, SPATA2, SPATA20, SPATA24, SPATA2L, SPATA31E1, SPATS2, SPDL1, SPECC1, SPEF1, SPEF2, SPEG, SPG11, SPG7, SPHK1, SPHK2, SPI1, SPIDR, SPINDOC, SPINK2, SPIRE1, SPMIP4,
SPN, SPNS1, SPO11, SPOCD1, SPOCK1, SPOPL, SPP1, SPR, SPRED1, SPRY2, SPRY4, SPRYD4, SPRYD7, SPSB2, SPSB3, SPSB4, SPTAN1, SPTB, SPTLC2, SQOR, SRBD1, SRC, SRCIN1, SRD5A1, SRD5A3,
SRF, SRGAP1, SRGAP3, SRM, SRP54, SRP9, SRPK3, SRPX, SRRM1, SRRM3, SRRM4, SRRM5, SRRT, SRSF1, SRSF10, SRSF3, SRSF4, SRSF8, SRSF9, SRXN1, SS18L1, SSBP1, SSBP3, SSH2, SSMEM1,
SSNA1, SSRP1, SSTR5, SSU72, SSX2IP, ST3GAL5, ST6GAL1, ST6GALNAC4, ST8SIA1, STAG1, STAG2, STAG3L4, STAM2, STAMBP, STAR, STARD10, STARD13, STARD3, STARD8, STAT6, STAU2, STC2, STEAP1, STEAP1B, STEAP2,
STEAP3, STIM1, STIM2, STING1, STIP1, STK10, STK11, STK17A, STK25, STK26, STK32B, STK32C, STK38, STK4, STMN3, STMP1, STOML1, STOX1, STPG1, STPG2, STRA13, STRA8, STRADB, STRIP2, STT3B,
STUB1, STUM, STX10, STX11, STX16, STX16-NPEPL1, STX2, STX3, STX8, STXBP3, STXBP4, STYK1, STYXL1, SUB1, SUDS3, SUFU, SUGCT, SUGT1, SULF2, SULT1A2, SUMF2, SUMO1, SUN1, SUN5, SUOX,
SUPT3H, SUPT6H, SURF1, SURF2, SUSD6, SUV39H2, SV2B, SVIL, SVIP, SYAP1, SYCE3, SYCP2L, SYMPK, SYN1, SYNGAP1, SYNJ2, SYNPO2, SYNRG, SYS1, SYS1-DBNDD2, SYT12, SYT17, SYT7, SYT8, SZRD1,
TAB2, TACR1, TADA1, TAF10, TAF12, TAF13, TAF15, TAF1B, TAF1C, TAF3, TAF6L, TAF7, TAF9, TAFA2, TAFA3, TAGAP, TAGLN, TAGLN2, TAMM41, TANGO2, TANGO6, TARBP2, TAS1R1, TAS1R3, TAS2R38,
TASOR2, TATDN1, TATDN3, TBC1D10A, TBC1D10B, TBC1D14, TBC1D2, TBC1D20, TBC1D21, TBC1D23, TBC1D24, TBC1D25, TBC1D4, TBC1D8, TBC1D9B, TBCB, TBCC, TBCE, TBL2, TBPL1, TBR1, TBX1, TBX10, TBX18, TBX21,
TBX3, TBX6, TCAF1, TCAIM, TCAM1P, TCEA2, TCEAL1, TCERG1, TCF12, TCF25, TCF3, TCF7L1, TCHP, TCL1A, TCN2, TCP11, TCTN3, TDG, TDP1, TDP2, TDRD3, TDRD5, TDRD7, TEAD2, TEC,
TECTA, TEDC1, TEDDM1, TEKT4, TELO2, TEN1, TEN1-CDK3, TENT5A, TENT5C, TERC, TESC, TESK1, TET1, TEX11, TEX261, TEX264, TEX35, TEX55, TFAM, TFAP2A, TFCP2, TFE3, TFEB, TFG, TFR2,
TGFA, TGFB1, TGFB1I1, TGFB3, TGIF2, TGM2, TH, THADA, THAP11, THAP12, THAP2, THAP3, THAP7, THAP7-AS1, THAP8, THBD, THBS1, THBS3, THEM4, THEM6, THOC1, THOC2, THOC3, THOC5, THOC6,
THOP1, THRAP3, THRB, THSD1P1, THUMPD1, TIGD1, TIGD2, TIGD3, TIGD4, TIGD5, TIGD6, TIMCC, TIMM22, TIMM44, TIMM50, TINF2, TIPARP, TIPARP-AS1, TIPE2, TIPRL, TJP1, TK1, TK2, TKFC, TLCD1,
TLCD3B, TLCD4-RWDD3, TLE3, TLE5, TLL2, TLN1, TLN2, TLR1, TLR10, TLR5, TLR6, TM2D3, TM7SF2, TM7SF3, TMBIM1, TMBIM4, TMBIM6, TMC4, TMC7, TMCC2, TMCO6, TMED10, TMED3, TMED8, TMEM106C,
TMEM109, TMEM114, TMEM116, TMEM120A, TMEM120B, TMEM121, TMEM121B, TMEM123, TMEM127, TMEM128, TMEM131L, TMEM134, TMEM135, TMEM141, TMEM145, TMEM147, TMEM151B, TMEM158, TMEM161A, TMEM167B, TMEM170A, TMEM175, TMEM179B, TMEM18, TMEM184A,
TMEM184C, TMEM185A, TMEM185B, TMEM191A, TMEM192, TMEM198B, TMEM200B, TMEM201, TMEM208, TMEM209, TMEM213, TMEM214, TMEM219, TMEM221, TMEM223, TMEM230, TMEM238, TMEM239, TMEM242, TMEM243, TMEM25, TMEM255B, TMEM260, TMEM263, TMEM266,
TMEM267, TMEM272, TMEM31, TMEM35B, TMEM38A, TMEM39B, TMEM41A, TMEM41B, TMEM43, TMEM44, TMEM50B, TMEM51, TMEM51-AS1, TMEM52, TMEM60, TMEM63A, TMEM63B, TMEM64, TMEM65, TMEM69, TMEM70, TMEM74B, TMEM79, TMEM80, TMEM82,
TMEM92, TMEM95, TMEM97, TMOD1, TMOD3, TMOD4, TMPO, TMPRSS9, TMSB4X, TMT1B, TMTC2, TMX4, TNFAIP3, TNFAIP8, TNFAIP8L2-SCNM1, TNFRSF10A, TNFRSF10A-DT, TNFRSF10B, TNFRSF10C, TNFRSF10D, TNFRSF11A, TNFRSF12A, TNFRSF13C, TNFRSF14, TNFRSF21,
TNFRSF9, TNIK, TNK2, TNNI2, TNNT2, TNNT3, TNR, TOB2P1, TOLLIP, TOM1L1, TOMM22, TOMM34, TOMM40L, TOMM6, TOMM7, TONSL, TOP1MT, TOP1P1, TOP2B, TOPORS, TOR1AIP1, TOR1AIP2, TOR2A, TOR4A, TOX,
TOX3, TOX4, TP53, TP53BP1, TP53BP2, TP53I11, TP53I13, TP53I3, TP53INP2, TPD52L1, TPD52L2, TPGS1, TPGS2, TPH2, TPI1, TPM4, TPMT, TPPP3, TPR, TPST1, TPT1, TPTE2P6, TPX2, TRA2A, TRA2B,
TRABD2A, TRADD, TRAF2, TRAF6, TRAK2, TRAM1, TRAM2, TRAPPC10, TRAPPC12, TRAPPC13, TRAPPC14, TRAPPC2L, TRAPPC3, TRAPPC5, TRAPPC6A, TREH, TREML4, TRERF1, TREX1, TRIB1, TRIB2, TRIB3, TRIM13, TRIM14, TRIM23,
TRIM24, TRIM3, TRIM45, TRIM46, TRIM47, TRIM5, TRIM54, TRIM58, TRIM59, TRIM65, TRIM68, TRIM7, TRIO, TRIOBP, TRIP10, TRIP4, TRIP6, TRIR, TRMO, TRMT10A, TRMT10B, TRMT11, TRMT112, TRMT2A, TRPC1,
TRPC2, TRPC3, TRPC4AP, TRPC7, TRPT1, TRPV2, TRRAP, TSACC, TSC2, TSC22D2, TSC22D3, TSC22D4, TSEN2, TSEN34, TSEN54, TSFM, TSGA10, TSHR, TSKS, TSKU, TSLIG3C, TSNAXIP1, TSPAN12, TSPAN15, TSPAN17,
TSPAN33, TSPAN4, TSPOAP1, TSPYL1, TSPYL6, TSR1, TSSC4, TST, TTC13, TTC14, TTC19, TTC21B, TTC22, TTC27, TTC3, TTC31, TTC33, TTC39B, TTC5, TTC7A, TTC7B, TTC9B, TTF2, TTLL1, TTLL11,
TTLL12, TTLL13, TTLL3, TTLL4, TTPAL, TTYH2, TUBA1A, TUBA1B, TUBB2A, TUBB2B, TUBB4B, TUBBP5, TUBG1, TUBGCP2, TUBGCP3, TUBGCP4, TUBGCP5, TUBGCP6, TUFM, TULP2, TUT4, TWF1, TWF2, TWSG1, TXNDC9,
TXNL4A, TXNRD1, TXNRD2, TYK2, TYRO3, TYSND1, TYW1, TYW1B, TYW2, TYW3, U2AF1, U2AF1L4, U2AF2, UBA6, UBAC1, UBAC2, UBAC2-AS1, UBALD1, UBAP2L, UBB, UBC, UBE2A, UBE2D1, UBE2E1, UBE2E3,
UBE2G1, UBE2G2, UBE2H, UBE2L6, UBE2O, UBE2Q1, UBE2Q2P1, UBE2R2, UBE2T, UBE2Z, UBE3D, UBE4B, UBFD1, UBIAD1, UBL7, UBN2, UBQLN1, UBQLN4, UBR2, UBR3, UBR7, UBTD2, UBXN1, UBXN10, UBXN4,
UCHL3, UCK2, UCKL1, UCP3, UFD1, UGT1A5, UIMC1, ULBP3, ULK3, UMODL1-AS1, UNC13B, UNC13D, UNC45A, UNC5CL, UNK, UNKL, UPF1, UPK2, UPK3A, UQCC2, UQCC6, UQCR11, UQCRB, UQCRC1, UQCRH,
UQCRQ, URB1, URB1-DT, USB1, USF2, USH1G, USO1, USP15, USP16, USP2, USP21, USP22, USP27X, USP28, USP3, USP32, USP38, USP4, USP42, USP43, USP47, USP48, USP5, USP53, UST,
UTP11, UTP23, UTP25, UTP3, UTP6, UVSSA, VAMP4, VANGL1, VASP, VAV1, VAV2, VBP1, VCF2, VCL, VCP, VDAC1, VDR, VEGFA, VEGFD, VEZF1, VEZT, VHL, VIM, VIP, VIPAS39,
VIRMA, VKORC1, VMA22, VMO1, VPS13A, VPS13C, VPS13D, VPS18, VPS26A, VPS33A, VPS35, VPS35L, VPS36, VPS37D, VPS41, VPS4A, VPS72, VPS8, VSIG10, VSIG10L, VSIR, VSTM2B, VSTM2L, VSTM4, VSTM5,
VTA1, VTI1A, VTI1B, VTN, VTRNA1-1, VTRNA1-2, VTRNA2-1, VWDE, WARS1, WARS2, WASF1, WASHC4, WBP2, WBP4, WDFY3, WDFY3-AS2, WDR18, WDR19, WDR25, WDR26, WDR3, WDR33, WDR38, WDR41, WDR45,
WDR45B, WDR5, WDR54, WDR6, WDR62, WDR70, WDR73, WDR74, WDR81, WDR82, WDR86, WDR87, WDR88, WDR89, WDR90, WDR91, WDSUB1, WFDC10A, WFDC2, WFDC3, WFDC9, WHRN, WIPF2, WNK1, WNT1,
WNT11, WNT2B, WNT3A, WNT4, WNT7B, WNT8A, WNT9A, WNT9B, WRAP73, WRNIP1, WSCD1, WT1, WT1-AS, WWOX, XKR9, XPO5, XPR1, XRCC5, XTBD1, XXYLT1, XYLB, YAF2, YARS2, YBEY, YDJC,
YJU2, YKT6, YLPM1, YME1L1, YOD1, YPEL2, YRDC, YTHDC2, YTHDF1, YTHDF2, YWHAG, YY1, ZACN, ZAR1L, ZBBX, ZBED11, ZBTB11, ZBTB16, ZBTB17, ZBTB21, ZBTB33, ZBTB34, ZBTB39, ZBTB42, ZBTB44,
ZBTB45, ZBTB48, ZBTB49, ZBTB7A, ZBTB7B, ZC3H10, ZC3H12A, ZC3H12C, ZC3H12D, ZC3H7B, ZC3HAV1, ZCCHC18, ZCCHC3, ZCCHC4, ZCCHC8, ZCCHC9, ZDHHC1, ZDHHC13, ZDHHC14, ZDHHC18, ZDHHC22, ZDHHC4, ZDHHC5, ZDHHC6, ZDHHC8BP,
ZEB1, ZEB1-AS1, ZEB2, ZEB2-AS1, ZFAND6, ZFC3H1, ZFP14, ZFP36, ZFP36L1, ZFP36L2, ZFP42, ZFP62, ZFP64, ZFP69B, ZFP91, ZFP91-CNTF, ZFTRAF1, ZFX, ZFYVE16, ZFYVE19, ZFYVE28, ZFYVE9, ZGPAT, ZGRF1, ZHX1,
ZHX1-C8orf76, ZMIZ1, ZMYM2, ZMYM3, ZMYM4, ZMYM5, ZMYND10, ZMYND19, ZNF112, ZNF14, ZNF140, ZNF142, ZNF169, ZNF180, ZNF185, ZNF20, ZNF202, ZNF204P, ZNF212, ZNF219, ZNF236, ZNF248, ZNF25, ZNF250, ZNF251,
ZNF266, ZNF268, ZNF274, ZNF280A, ZNF280B, ZNF280C, ZNF282, ZNF3, ZNF319, ZNF322, ZNF33A, ZNF34, ZNF341, ZNF346, ZNF354A, ZNF383, ZNF385A, ZNF385D, ZNF396, ZNF398, ZNF417, ZNF425, ZNF436, ZNF436-AS1, ZNF438,
ZNF439, ZNF440, ZNF442, ZNF443, ZNF446, ZNF449, ZNF469, ZNF48, ZNF487, ZNF491, ZNF503, ZNF503-AS1, ZNF503-AS2, ZNF511, ZNF525, ZNF540, ZNF544, ZNF551, ZNF554, ZNF555, ZNF559, ZNF559-ZNF177, ZNF566, ZNF573, ZNF576,
ZNF580, ZNF582, ZNF584, ZNF589, ZNF592, ZNF593, ZNF594, ZNF595, ZNF607, ZNF611, ZNF616, ZNF618, ZNF620, ZNF627, ZNF638, ZNF639, ZNF649, ZNF652, ZNF664, ZNF664-RFLNA, ZNF670, ZNF670-ZNF695, ZNF674, ZNF684, ZNF687,
ZNF69, ZNF691, ZNF692, ZNF697, ZNF7, ZNF70, ZNF700, ZNF701, ZNF702P, ZNF703, ZNF706, ZNF718, ZNF746, ZNF747, ZNF761, ZNF763, ZNF765, ZNF767P, ZNF768, ZNF771, ZNF774, ZNF775, ZNF777, ZNF778, ZNF783,
ZNF786, ZNF787, ZNF788P, ZNF799, ZNF800, ZNF808, ZNF815P, ZNF821, ZNF833P, ZNF837, ZNF839, ZNF843, ZNF862, ZNHIT1, ZNHIT2, ZNHIT6, ZNRD2, ZNRF1, ZNRF2, ZPBP, ZRANB2, ZRANB3, ZSCAN10, ZSCAN12, ZSCAN2,
ZSCAN20, ZSCAN21, ZSCAN25, ZSCAN29, ZSCAN5B, ZSWIM7, ZSWIM8, ZW10, ZXDB, ZYX, ZZZ3
